Gene set: Chronic atrial and intestinal dysrhythmia syndrome ORPHA:435988
Species: Homo sapiens
Database: Enrichr library Orphanet Augmented 2021
Set type: genes associated with a disease
Resource: http://www.orphadata.org/

Genes (101):
- ARHGAP11A (Rho GTPase activating protein 11A)
- ASPM (assembly factor for spindle microtubules)
- AUNIP (aurora kinase A and ninein interacting protein)
- AURKA (aurora kinase A)
- AURKB (aurora kinase B)
- BIRC5 (baculoviral IAP repeat containing 5)
- BLM (BLM RecQ like helicase)
- BRCA1 (BRCA1 DNA repair associated)
- BRCA2 (BRCA2 DNA repair associated)
- BRIP1 (BRCA1 interacting DNA helicase 1)
- BUB1 (BUB1 mitotic checkpoint serine/threonine kinase)
- BUB1B (BUB1 mitotic checkpoint serine/threonine kinase B)
- CCNA2 (cyclin A2)
- CCNB2 (cyclin B2)
- CDC25C (cell division cycle 25C)
- CDC45 (cell division cycle 45)
- CDC6 (cell division cycle 6)
- CDCA2 (cell division cycle associated 2)
- CDCA8 (cell division cycle associated 8)
- CENPA (centromere protein A)
- CENPE (centromere protein E)
- CENPF (centromere protein F)
- CENPH (centromere protein H)
- CENPI (centromere protein I)
- CENPK (centromere protein K)
- CENPL (centromere protein L)
- CENPU (centromere protein U)
- CEP55 (centrosomal protein 55)
- CHEK1 (checkpoint kinase 1)
- CIP2A (cellular inhibitor of PP2A)
- CKAP2L (cytoskeleton associated protein 2L)
- CLSPN (claspin)
- DBF4 (DBF4-CDC7 kinase regulatory subunit)
- DDIAS (DNA damage induced apoptosis suppressor)
- DEPDC1B (DEP domain containing 1B)
- DIAPH3 (diaphanous related formin 3)
- DLGAP5 (DLG associated protein 5)
- DTL (denticleless E3 ubiquitin protein ligase adapter)
- EME1 (essential meiotic structure-specific endonuclease 1)
- ERCC6L (ERCC excision repair 6 like DNA helicase)
- ESCO2 (establishment of sister chromatid cohesion N-acetyltransferase 2)
- EXO1 (exonuclease 1)
- FANCD2 (FA complementation group D2)
- FANCI (FA complementation group I)
- FBXO5 (F-box protein 5)
- GINS1 (GINS complex subunit 1)
- GINS2 (GINS complex subunit 2)
- GINS4 (GINS complex subunit 4)
- GTSE1 (G2 and S-phase expressed 1)
- HELLS (helicase, lymphoid specific)
- HJURP (Holliday junction recognition protein)
- HMMR (hyaluronan mediated motility receptor)
- KIF11 (kinesin family member 11)
- KIF14 (kinesin family member 14)
- KIF15 (kinesin family member 15)
- KIF18A (kinesin family member 18A)
- KIF18B (kinesin family member 18B)
- KIF20B (kinesin family member 20B)
- KIF23 (kinesin family member 23)
- KIF2C (kinesin family member 2C)
- KIF4A (kinesin family member 4A)
- KNL1 (kinetochore scaffold 1)
- MAD2L1 (mitotic arrest deficient 2 like 1)
- MCM10 (minichromosome maintenance 10 replication initiation factor)
- MELK (maternal embryonic leucine zipper kinase)
- MKI67 (marker of proliferation Ki-67)
- MND1 (meiotic nuclear divisions 1)
- NCAPG (non-SMC condensin I complex subunit G)
- NCAPG2 (non-SMC condensin II complex subunit G2)
- NCAPH (non-SMC condensin I complex subunit H)
- NDC80 (NDC80 kinetochore complex component)
- NEIL3 (nei like DNA glycosylase 3)
- NEK2 (NIMA related kinase 2)
- NUF2 (NUF2 component of NDC80 kinetochore complex)
- NUSAP1 (nucleolar and spindle associated protein 1)
- OIP5 (Opa interacting protein 5)
- ORC1 (origin recognition complex subunit 1)
- PARPBP (PARP1 binding protein)
- PCLAF (PCNA clamp associated factor)
- PLK4 (polo like kinase 4)
- POLQ (DNA polymerase theta)
- PRC1 (protein regulator of cytokinesis 1)
- PRR11 (proline rich 11)
- RAD51 (RAD51 recombinase)
- RAD51AP1 (RAD51 associated protein 1)
- RRM2 (ribonucleotide reductase regulatory subunit M2)
- SGO1 (shugoshin 1)
- SGO2 (shugoshin 2)
- SHCBP1 (SHC binding and spindle associated 1)
- SKA1 (spindle and kinetochore associated complex subunit 1)
- SKA3 (spindle and kinetochore associated complex subunit 3)
- SMC4 (structural maintenance of chromosomes 4)
- SPC24 (SPC24 component of NDC80 kinetochore complex)
- STIL (STIL centriolar assembly protein)
- TOP2A (DNA topoisomerase II alpha)
- TPX2 (TPX2 microtubule nucleation factor)
- TROAP (trophinin associated protein)
- TTK (TTK protein kinase)
- UHRF1 (ubiquitin like with PHD and ring finger domains 1)
- WDHD1 (WD repeat and HMG-box DNA binding protein 1)
- WDR76 (WD repeat domain 76)
